GO term: regulation of resting membrane potential
Species: Canis lupus familiaris
Database: Gene Ontology annotations
Description: Any process that modulates the establishment or extent of a resting potential, the electrical charge across the plasma membrane, with the interior of the cell negative with respect to the exterior. The resting potential is the membrane potential of a cell that is not stimulated to be depolarized or hyperpolarized.
Identifier: GO:0060075
Synonyms: regulation of resting potential
Parent terms: is a regulation of membrane potential
Aspect: biological process
Evidence codes: IEA electronic annotation

Genes annotated directly (3):
- KCNK9 (potassium two pore domain channel subfamily K member 9): involved in, IEA
- CLCN2 (chloride voltage-gated channel 2): involved in, IEA
- KCNK13 (potassium two pore domain channel subfamily K member 13): involved in, IEA
